# epithelial to mesenchymal transition involved in cardiac fibroblast development

Organism: Mus musculus
Source: Gene Ontology annotations
Aspect: biological process
Evidence codes: IEA electronic annotation; ISO sequence orthology

A transition where an epicardial cell loses apical/basolateral polarity, severs intercellular adhesive junctions, degrades basement membrane components and becomes a migratory mesenchymal cell that will mature into a cardiac fibroblast.

Genes annotated directly (2):
- Pdcd4 (programmed cell death 4): involved in, ISO
- Spry1 (sprouty RTK signaling antagonist 1): involved in, ISO; IEA

Identifier: GO:0060940
Parent terms: is a cardiac epithelial to mesenchymal transition; part of epicardium-derived cardiac fibroblast cell development
